# immune-complex glomerulonephritis

Organism: Homo sapiens
Source: Rat Genome Database disease ontology annotations
Evidence codes: ISO sequence orthology

Genes annotated directly (1):
- MIR146A (microRNA 146a): ISO PMID:31666653

Identifier: DOID:4784
Parent terms: is a glomerulonephritis
